Organism: Homo sapiens
Source: Harmonizome dataset GeneRIF Biological Term Annotations
Set type: biological term
Association: gene-biological term associations from literature-supported statements describing functions of genes
Measurement: association by literature curation

Genes (11):
- POLD4 (DNA polymerase delta 4, accessory subunit)
- BLM (BLM RecQ like helicase)
- EXO1 (exonuclease 1)
- POLB (DNA polymerase beta)
- BRCA2 (BRCA2 DNA repair associated)
- POLD3 (DNA polymerase delta 3, accessory subunit)
- TERF1 (telomeric repeat binding factor 1)
- UBE2C (ubiquitin conjugating enzyme E2 C)
- POLD1 (DNA polymerase delta 1, catalytic subunit)
- NDEL1 (nudE neurodevelopment protein 1 like 1)
- FEN1 (flap structure-specific endonuclease 1)

Gene list: lagging
